Glial cells, Neural crest
Danio rerio, singleCellBase

Subtypes: Satellite glial cells
Papers: Thyroid hormone regulates distinct paths to maturation in pigment cell lineages
Tissue: Neural crest

Markers, PMID 31140974 (1):
- gfap (glial fibrillary acidic protein)
